regulation of receptor recycling
Dictyostelium discoideum, Gene Ontology annotations

Any process that modulates the frequency, rate, or extent of receptor recycling.

Identifier: GO:0001919
Parent terms: is a regulation of signaling; is a regulation of macromolecule metabolic process
Regulates: regulates receptor recycling
Aspect: biological process
Evidence codes: IBA biological aspect of ancestor; IMP mutant phenotype

Genes annotated directly (2):
- DDB_G0292160 (hypothetical protein): involved in, IBA
- vps32 (SNF7 family protein): involved in, IMP PMID:15708561
